Organism: Canis lupus familiaris
Source: Gene Ontology annotations
Aspect: biological process
Evidence codes: IEA electronic annotation

Genes annotated directly (3):
- TENT4A (terminal nucleotidyltransferase 4A): involved in, IEA
- TOB1 (transducer of ERBB2, 1): involved in, IEA
- TENT4B (terminal nucleotidyltransferase 4B): involved in, IEA

GO term: negative regulation of nuclear-transcribed mRNA poly(A) tail shortening
Any process that decreases the frequency, rate or extent of poly(A) tail shortening of a nuclear-transcribed mRNA. Poly(A) tail shortening is the decrease in length of the poly(A) tail of an mRNA from full length to an oligo(A) length.
Identifier: GO:0060212
Parent terms: is a regulation of nuclear-transcribed mRNA poly(A) tail shortening; is a negative regulation of nuclear-transcribed mRNA catabolic process, deadenylation-dependent decay
Regulates: negatively regulates nuclear-transcribed mRNA poly(A) tail shortening
